IL13RA1 (Homo sapiens): relations recorded in MSigDB transcription factor motif sets

IL13RA1 has its expression controlled by EGR1; EGR2; EGR3; FOXO4; LEF1; MAFG; NF1; SP1; TCF3; TLX2; VSX1; ZEB1.